Transcription factor: ZNF784 (zinc finger protein 784)
Species: Homo sapiens
Database: ChEA3 tissue library, endocrine glands
Content: genes co-expressed with the factor in samples of this tissue

Co-expressed genes (300):
ZNF768 HIRIP3 ZNF865 GNL1 CAPNS1 ZNF575 PRKCSH CENPB SDF4 TAF15 PRR14 CDIPT AGPAT1 PTPA AGAP3 SART1 CCHCR1 SMPD2 CDK16 RAB11B SPRYD3 RING1 DNAJB2 CSNK1G2 U2AF2
GTPBP6 SLC39A1 PRRC2A FLOT1 SORBS3 PIP5K1C TBL3 FCF1P2 FLII PPP1R11 ARF3 AKT1 ZBTB22 RNF187 CAPG ARL8A EIF3C SLC25A23 EEFSEC LPAR2 TICAM1 REXO4 GTF2F1 TSPAN9 TNK1
NAGA CPLANE2 SHKBP1 GMIP IGSF8 ROM1 MAP3K11 HNRNPA0 ZER1 TAF6L MINK1 RAB11FIP3 GIT1 APH1A SCAF1 FIZ1 PEX5 ZNF777 SH3GLB2 ZDHHC8 MEF2D PXN NELFB NUCB1 CSNK1D
MYO1C CCNO SSH3 CTSZ RETREG2 ZBTB12 RP13-608F4.5 ODAD4 NFE2L1 TEX261 CPTP NFKBIL1 ABHD8 FKBP8 HMCES EIF2B5 TEAD3 HRAS ZDHHC5 EFHD1 SH3GL1 PERP GSDMD CDK11B RFXAP
PTMS TLE5 LSR B3GALT6 CIC ATXN7L3 NCSTN ARTN MAF1 ANXA11 XXCOS-LUCA11.5 TRIM26 PPP2R5B NSMF IRX2-DT SACK1H DYNC2I2 USF2 ABHD16B PFKL TRIM47 ZBTB4 AGPAT2 AC006449.1 AC006449.2
PHC1P1 PRKAR1B PPARD ATP13A1 PICK1 CANT1 TMEM121 FBXW5 EMD INTS1 ZBTB42 CHST14 PKN1 SLC39A7 RUSF1 ADAM15 TMEM129 CRB3 FBRS TCEAL3 STK16 GNB1 INTS15 PCBP4 BCL2L2
ABTB1 RXRB HNRNPD PRR12 CBX7 MAP4 GORASP1 STAT6 FLOT2 YKT6 METRNL CYP39A1 TRADD TIGD4 HABP4 AP1M2 RAB41 PNMA6A TMEM54 DCTN1 ST14 SNPH NFIC RAB25 FBXW4
ZC3H7B RP11-163E9.2 ACTN4 TNFRSF1A POU2AF3 F8A1 KRTCAP3 CCDC61 SH2B2 RP5-1187M17.10 AXIN1 HDAC7 PKP3 PPP6R1 HNRNPA2B1 KDELR1 UPF1 HNRNPUL2 POLRMT SSBP4 ATP5PBP5 PGRMC2 RXRA GAA SUPT5H
PLD2 ARHGDIA ZNF628 PRPF19 CENPS ATN1 DAG1 TTC9 VANGL2 MAGEE1 CNKSR1 ELMO3 ZMIZ2 GNB2 DVL1 SMARCB1 MGAT4B HNRNPH3 HDGF UCK1 DMTN YWHAE TMEM184B SLC12A4 SIGIRR
TNFSF12 PLEKHB1 RNPEP TMED9 CNOT12 CEP170B ACTR1B TCF3 FRAT1 OR7E14P GLYR1 CCDC92 MLLT1 NECTIN2 CFAP298 FBXL16 PRPF6 MAPKAP1 DNASE2 TFE3 HSFX1 MEN1 DDR1 TPRG1L TNIP2
CAPN1 ZNF598 GIPC1 ZNF837 HEBP2 DVL3 LINGO1 CSRP1 GPAA1 LRP10 PITPNM1 GTF2H4 TAF6 PRSS16 TMEM214 VARS1 ISY1-RAB43 TMEM238 DCST2 SF3A2 RAB5B CD151 IRF2BP1 SEPTIN8 ZNF668
EXOC7 NHLRC1 CLDN7 THAP4 TMEM250 PCDHGC3 CIZ1 LMTK3 BLVRA CLDN4 TGFBR3L N4BP3 PDAP1 TMEM9B SARS1 ABHD17A DHRS13 SHC2 FAAH2 TAOK2 TSEN34 CTDNEP1 PSMD3 HSPA1L SF3B4
